# Human herpesvirus 4 type 2 BFRF3

Organism: Homo sapiens
Source: Enrichr library Virus-Host PPI P-HIPSTer 2020
Set type: human proteins that interact, or are predicted to interact, with a virus or viral protein
Resource: http://phipster.org/

Genes (20):
TUBB, BAG3, YWHAG, APP, YWHAQ, SRC, SFN, BRCA1, FN1, ATM, YWHAH, STAT1, UBC, GRB2, STAT3, ESR1, YWHAE, EP300, YWHAZ, YWHAB
